Organism: Homo sapiens
Source: Enrichr library COMPARTMENTS Curated 2025
Set type: proteins located in a subcellular compartment
Resource: https://compartments.jensenlab.org/Search

Genes (244):
LRRC38, CHRNA2, CACNG6, KCNIP3, CACNA2D3, KCNA4, KCNH1, KCNQ5, TRPM4, SCN4B, KCNH5, CHRNA3, KCNB2, KCNN4, PDE4B, CHRNA6, KCNMA1, CACNA1S, VWC2, ABCC9, KCNC3, GRID2, CHRNB3, HTR3E, KCNJ2,
GRIK4, TRPC4, CNGA2, KCNG1, PRKCA, CACNA1F, KCNJ11, TRPC3, CHRFAM7A, KCNS2, BEST2, STXBP5, DPP6, GRIA2, CALM1, ATP2A1, CACNG3, KCNJ6, CATSPERT, CATSPERQ, KCNA2, KCNIP2, SMDT1, KCNA1, SHISA8,
GRIN2C, CACNB2, SCN8A, GPRIN1, GRIN2D, KCNB1, SCN4A, GRIN3B, MICU2, MCU, CHRNB1, LRRC8D, KCNK4, EFCAB9, KCNJ14, CATSPERZ, KCNC1, CATSPER1, KCNE3, KCNK6, CHRNB2, CHRNG, HTR3A, CACNA2D1, KCNE4,
SCN2A, MICU3, KCNA6, CNGA4, SCN5A, CATSPERD, CACNG1, KCNAB3, KCNV1, ANO6, CNGA1, GRIK3, HTR3C, CACNA1C, PKD2L1, CHRNA5, KCNG4, GLRA3, GRIK5, SCN2B, CATSPERB, CACNG5, LRRC52, CNGB1, KCND1,
PTK2B, CACNB4, KCNAB1, SCN7A, LRRC26, GRIN2A, KCNAB2, CACNG2, CATSPERG, CATSPER3, CNIH2, CNIH3, KCNK1, KCNH4, SHISA6, GLRB, CACHD1, CACNA1D, VWC2L, KCNJ3, HCN3, CACNA1E, CALM3, UNC80, KCNMB3,
PKD1L3, KCNJ4, SCN3B, KCNE1, CATSPER2, KCNC4, LRRC55, KCNS3, KCNJ8, GRIA4, HSPA2, KCNH2, CACNG8, TRPC7, CACNG7, PTPRA, RYR1, KCNJ16, LRRC8E, AKAP9, GRIN3A, KCNC2, SCN11A, HTR3B, CHRNB4,
KCNS1, KCNQ1, CACNA2D2, CACNB1, CACNG4, ABHD6, CNTNAP2, MICU1, SCN3A, HCN4, CALM2, STAC3, CATSPERH, CLCN7, KCNE5, CNGB3, HCN1, LRRC8C, SCN9A, PRKD2, SCNN1B, JAML, KCNQ3, KCNA3, LRRC8B,
SCN10A, KCNV2, ABCB8, CACNA1G, ABCC8, CACNA2D4, SCN1B, CACNA1B, CHRNA1, PDE4D, SCNN1G, KCNN1, OSTM1, KCNIP1, CHRNA9, CATSPER4, KCND2, RYR3, TRPC5, CHRND, LLGL1, KCNQ4, CACNA1A, SCNN1D, KCNJ5,
KCNG3, GRIA3, KCNQ2, CHRNE, OLFM2, CNGA3, GRIA1, PKD1, CCDC51, FKBP1B, MCUB, KCNMB4, AKAP6, CATSPERE, TRPC1, KCNF1, KCNMB1, CASQ2, PKD1L1, HTR3D, HCN2, KCNA5, RYR2, KCNG2, ASPH,
CACNA1H, CHRNA4, KCNIP4, TRPC6, BEST1, KCNE2, CACNB3, GRIN2B, SCN1A, ORAI1, LRRC8A, SCNN1A, KCND3, ENTHD1, GRIK1, KCNA7, SHISA9, DPP10, KCNA10

Gene list: ION CHANNEL COMPLEX
